PMC3573965-1471-2407-12-422-S1.pdf-35-IGF1R IGF1R
Homo sapiens, Enrichr library Rummagene kinases

Study: PMC3573965
Set type: gene sets mined from supplementary tables of open-access papers
Resource: https://rummagene.com/

Genes (35):
ABLIM1, CFAP52, CMKLR1, EIPR1, GABRB3, GHR, ISX, KCNA4, LRRC4C, MCTP1, METTL15, METTL15P1, MFAP2, MMP14, NCK2, OTOR, PCDH7, PIK3C3, PRDX6, PRMT3, RYR2, SEZ6L2, SFMBT2, SGO1, SLC25A21,
SNTG2, SOX6, SYNE3, TECTA, TMEM106B, TNFSF4, TRHDE, TUBG1, UBE2G1, UPK1B
